Oligodendrocyte, Hippocampus
Mus musculus, CellMarker 2.0

Cell Ontology: CL:0000128
Papers: α2-Chimaerin is essential for neural stem cell homeostasis in mouse adult neurogenesis. Proceedings of the National Academy of Sciences of the United States of America 2019 (PMID 31209021) | Sublayer- and cell-type-specific neurodegenerative transcriptional trajectories in hippocampal sclerosis. Cell reports 2021 (PMID 34107264) | TREM2-independent oligodendrocyte, astrocyte, and T cell responses to tau and amyloid pathology in mouse models of Alzheimer disease. Cell reports 2021 (PMID 34965428)
Tissue: Hippocampus
Condition: normal

Marker genes (6):
- Mog (myelin oligodendrocyte glycoprotein): experiment (PMID 31209021)
- Mbp (myelin basic protein): experiment (PMID 31209021, 34107264, 34965428)
- Plp1 (proteolipid protein (myelin) 1): experiment (PMID 34107264, 34965428)
- Cnp (2',3'-cyclic nucleotide 3' phosphodiesterase): experiment (PMID 34965428)
- Olig1 (oligodendrocyte transcription factor 1): experiment (PMID 31209021)
- Mobp (myelin-associated oligodendrocytic basic protein): experiment (PMID 34107264)
